Transcription factor: ZNF644 (zinc finger protein 644)
Species: Homo sapiens
Database: ChEA3 tissue library, upper GI
Content: genes co-expressed with the factor in samples of this tissue

Co-expressed genes (300):
SERTM1, RPS24P17, MS4A14, EIF4A1P9, ABCG4, RPL6P8, RP11-54D18.4, GJC3, RP11-889L3.4, NPY1R, RPS2P55, RP3-468K18.5, TMEM121, RPL21P127, FRG2, CGA, C1orf146, RPL18AP16, PPY, MLST8, PDXP, ZMYM6, RPL23AP3, YEATS4, RP11-307I14.2,
RPS18P13, SCML1, USPL1, PMS2P10, TLR1, KRABD3, RPS4XP7, GBE1, GAGE10, KANSL3, BCAS2P2, MRPL23, RAB2A, LSM14A, KRT8P12, RP11-17M15.2, NARS2, LEAP2, NPM1P25, REST, DENND10, ZNF112, CCDC25, AC006011.4, SMIM10,
ORMDL1, ITGB8, DIPK2A, ARAP3, PPP2R5C, SPDYA, UBN1, GPR158, TLN2, CENPT, AMN1, CCDC106, NINJ1, AGBL3, PYROXD2, SLC4A1APP1, FERMT2, EMID1, DECR2, SCML2, PBLD, FRMPD3, ZNF500, DENND4C, RP11-270M14.1,
ZNF25, RPS18P12, ANKRD50, BCLAF1, TIMM10, ESYT3, ZEB2, PLIN2, C1orf21, ERGIC2, CTD-2515H24.1, MRTO4, RP11-463H24.1, RP11-434D2.9, ARSK, CARINH, MTMR7, AC130464.1, ZNF587, ZNF616, TLE1, RP11-7G12.1, IFNW1, ZNF691, SPESP1,
RP1-303A1.1, RP1-101G11.2, RPS19P3, PALM2AKAP2, RP4-764D2.1, PGM3, RPS23P1, RP11-112J1.1, SEC23IP, MINDY3, RPL17P44, CHKA, RPL31P35, MRO, NCOA1, RP11-79E3.1, ACVRL1, SLC35F2, MINDY1, ZNF568, RP11-176H8.1, DNAJC18, NUFIP2, PRAF2, SDCCAG8,
RPL23AP52, TUT7, CEP104, AC108059.2, AC009950.1, MEF2C, CAMK2D, MARCHF2, ANKRD30BP2, NSMCE3, ZNF670, CKLF, CRBN, MIS12, FNIP1, MECR, AC104306.1, RAVER2, ZNF516, RNF19A, RMND1, SMCO4, WIPI2, RNF32, DZIP3,
ZG16B, VCAN, LCTL, TDRD1, SCUBE3, NAXE, STK32B, CREBBP, TEFM, SIM1, EXOSC1, C9orf153, ACER1, RPL21P17, HPF1, VPS13B, CLPP, CTPS2, PABIR1, EXOC1, RPL6P7, PHF7, H4C8, CCR5, KCTD12,
MECOM, GNPDA2, TAS2R64P, MTND6P18, AJAP1, DDR2, SHLD2P2, GMFG, FREM2, REV1, RIMBP3C, ITGA4, SMARCAD1, BAZ2B, FAM110B, AC008759.1, LRIG3, COL14A1, CCDC142, LMAN2L, ANGPTL1, ZNF280C, FLAD1, TCEAL5, MTFR1L,
CCDC14, BRICD5, TCEAL4, MTRNR2L11, ZNF521, HCST, FUBP1, OXSM, CYGB, CTC-359D24.3, CTD-2021K4.1, ANKIB1, LRP6, PKD2, LIN9, ADGRG5, DMAC1, PELI2, PPM1M, UBE2D3, ZBTB35, C9orf85, GSTK1, HAVCR2, FOXG1,
PPM1F, RNASE1, UXT, MAN1C1, PDK2, RP11-452G18.2, CDK17, RP11-548K12.2, ZNF134, CD300LB, OTUD5, C8orf88, RP11-648L3.1, FGF5, BMP8B, FAT4, RP11-101O6.2, SCAF8, PDE1A, PCMTD1, MLH1, XIAP, HHEX, NEFH, PDE8A,
HHIP, ERO1B, RPL23AP61, SLC39A10, IGSF8, ZNF492, CTC-563A5.4, RPL13AP23, MMP16, CLK1, RP11-575G13.2, RPS14, C6orf89, TEX47, FAT3, C10orf55, BMPR2, TCEAL8, FRA10AC1, RP11-368M16.6, CDH10, DAB2, IRF8, DYNC1LI2, TSPAN12,
XPO4, MED13L, ENG, FBXO24, RGS10, SAMM50P1, SHARPIN, CDH11, ADGRB3, ADAT3, PHLDB2, MTRNR2L6, COX7B2, SLF2, FBXL3, PDCD2, CDK19, KLF12, B4GAT1, BRWD1, SACM1L, COPS3, VBP1, HIVEP1, TAS2R31
